# cytoplasmic vesicle lumen

Organism: Aspergillus nidulans FGSC A4
Source: Gene Ontology annotations
Aspect: cellular component
Evidence codes: IEA electronic annotation

The volume enclosed by a cytoplasmic vesicle.

Genes annotated directly: located in, IEA (7):
ANIA_00551, ANIA_02045, ANIA_03566, ANIA_03733, ANIA_05748, ANIA_11163, mns1B

Identifier: GO:0060205
Parent terms: is a vesicle lumen; is a intracellular organelle lumen; part of cytoplasmic vesicle
